# HOXB13 (homeobox B13) (part 2 of 3)

Organism: Homo sapiens
Source: TFLink, small- and large-scale evidence

Targets, continued:
MED14, MAP3K1, ATP2B1, MRPL55, C6orf136, ACTG1, DENND4A, TAAR1, UQCC5, EIF4A2, FBRS, BBS12, BTAF1, H2AC12, ZFAND1, PODXL, OAZ2, CCDC28A, GNL3, AGR3, CD276, MRM3, THUMPD1, RBM20, ARNT2,
SLC35A3, ZNF318, RBMS2, STAP1, PMF1, BAX, WDR43, HTR3B, SATB2, FRY, CCNC, LCE1F, RLF, URGCP-MRPS24, DBF4, ARMCX5, ALS2, DCAF8, THOC5, CARF, NKAIN3, AAAS, THAP12, LPIN2, DPP4,
VPS13C, STIM1, MTERF3, MRPL47, QPCTL, PCDHGA11, TOMM6, TIMELESS, PGRMC1, SNX27, H2BC13, PIK3CA, CCP110, UBE2F-SCLY, TMCC1, HEMK2, AOC2, YDJC, CCDC6, DTL, ACP5, GALNT14, CLCN5, LAMB2, HMGN4,
H2AC11, EPHX3, IFT122, RAET1G, CEBPZ, CNTRL, SPAM1, DYNC1H1, MRPS27, MMACHC, SMG8, CHM, NFE2L1, EIF1B, MED31, FAM110A, PTGES3L, EIF2B4, ANK3, LTO1, KDM4B, CD83, CCR3, KRTAP10-5, RORA,
DHRS2, GNA14, KLF10, ZFX, ZC3H13, QSOX1, TK2, POLK, MACROD1, SNAP25, PHYH, TRAV2, LMTK2, HERPUD2, NINL, NOS3, CCDC85B, CMTR1, FIBP, SCAMP2, ANKS1B, ZNF283, C18orf21, SLC25A45, NACC1,
SDCCAG8, ATP7B, DNPEP, HACD3, CDKL2, ODAD4, PAPOLA, ST6GALNAC5, ZBTB32, RBSN, H1-3, TMSB4X, GOLPH3, DDX54, SF3B2, ELP2, XPR1, ATP11C, B4GALNT1, PIN1, CTXND1, NOP10, C14orf39, BRCA1, FOSL1,
WWC2, ZFYVE1, PSTK, ZWINT, LRRC74B, DDX17, ASAH1, ARL5B, MTIF2, ANKRD13D, ANAPC10, ARL13B, GID4, TOP3B, GC, PRDM15, ATP6V1B2, OGT, PAX9, CD274, ROR1, BMPR1A, TUBG1, OSBPL8, SMG9,
ZNF570, PI4KB, SUPT4H1, TP53BP1, ADAM10, SYNE2, GPBP1, SLC25A38, ATP2C1, ARHGAP1, GJA9, ZNF75D, LYPLA1, SLC22A9, LRCH3, LSM6, IMMT, ACTA2, TRAPPC12, GM2A, MCOLN1, ZMYND10, MICU1, MNX1, LMLN,
NME7, C6orf47, KLK10, PTPRB, PALM, CYTH2, CYTIP, HOXC6, RBM28, MITF, PRDX4, ZNF780A, MYCBP2, TRIR, ARHGEF37, MCRIP1, ALDH18A1, PPID, NOSIP, B4GALT7, FLRT3, LAT2, RANBP9, PLAGL1, ANKRD10,
CFAP69, TIGAR, COQ5, ADAMTS1, PCF11, HACE1, NAB1, DAOA, ZNF79, PPP5D1P, CCDC59, DNAH5, HUS1, SLF1, EIPR1, PRRX1, TMEM41B, MBD6, S100A10, SLC6A19, FAM13A, MAP7, MAJIN, CAPN12, ZC3HAV1,
ZNF425, FMO5, GOLT1B, CAPN8, AGPAT5, CLCN3, UBE2B, ENAH, NPHP1, IGSF9B, MAMDC2, TTR, PDXDC1, RIOK2, PEX6, APMAP, COG6, CDH26, AP1S1, MRPS6, AATF, FAM234B, TPH1, SKIDA1, PER2,
CKS2, SS18L2, ZXDA, TUBGCP5, NNMT, IRX2-DT, TRPM8, SERPINB11, PAAF1, KLHL18, TCAF1, MEP1B, ZFP69, PLAC8, WDR36, CCT2, IQCE, TGOLN2, AURKAIP1, ZNF234, SHKBP1, MDM2, CHD1L, NAV1, IL6ST,
SF3B3, MGAT5, RGL2, MICAL1, STARD3, SNRNP35, RHBDD2, PUM2, VBP1, PHC1, PABPN1, RASSF4, LAGE3, RAB11FIP2, STING1, IL17RB, CEP63, UGT2B11, GPR156, DIMT1, DLL3, CEBPZOS, AZI2, EXD1, TIMM22,
GCFC2, PPP1CA, ZNF212, MCM3AP, ACOT8, ALDH1A3, GTF2H4, CCDC9, RMDN1, HOXC9, NUDT14, FLNA, ADGRF4, HCFC1, RNF141, TIMM9, RIN3, EBF4, MPP7, PACSIN2, SLC35B3, SAAL1, MSL3, ORC6, FAM151B,
VCPIP1, TEPSIN, SLC23A3, MORC4, ZNF749, SCO2, SNCA, BTBD7, ZNF256, CSTF2T, MED1, KRT83, GLYCTK, UBL3, ZC3H14, ARL2BP, LBHD1, SOX5, IFT46, SMC3, ABTB2, CBFA2T2, ABCD2, CEP128, FAM209A,
CSRP1, LAMA5, GOLIM4, ZNF706, FZD2, TADA1, RUNDC1, EPC2, COA1, FAM218A, GSTCD, AVL9, TAGLN, CREBL2, PINX1, ENY2, GABBR1, VARS2, SLC26A7, RPS6KC1, NMD3, ADIPOR2, IGF1R, KCNJ11, LHFPL3,
RCL1, ACTR5, SAMD9, USP32, MYH7B, RAB10, MUC15, USP43, RPP30, SETDB1, GFM1, MMS22L, MALL, PSMD10, ANK2, SSR3, KIFC1, RFC1, GPN3, SLC9B2, GPKOW, AKT2, SYCE2, FTSJ1, ABCC1,
RBPJ, AKR1B1, TP63, WDR45B, IBTK, NAPG, CLK3, CCDC174, ME1, ARIH2, TESK2, FAF1, TMF1, TFE3, CAPZA2, SAPCD2, SPINT3, ARMH4, PSMA6, SEC24C, RTEL1, ZNF41, ADRM1, ELAVL2, DNAJB9,
KLF13, CFAP90, RBBP8NL, CDK18, SPACA5, RIC1, PCDHB4, ITSN1, BDKRB2, RNF169, CENPK, SLC51A, PHKG2, RPL7, ANGPT1, MSANTD4, KCTD16, DNAI1, EPB41L1, CDC25A, PRKAB1, CCDC74A, MRPL53, C9orf152, BSCL2,
ERLIN2, KDM4C, GABRA2, CHST8, PPME1, CHCHD5, MBOAT7, DMTN, CDKN2B, ZFP91, BDH2, RPN1, TSGA10, STK11, GOSR1, XPNPEP3, SLC25A27, KLF5, P4HB, BNIP1, TBC1D8, POLR2G, ARTN, SFR1, SLC27A3,
TCTN1, ITGA1, CMC1, ARRB2, TAMALIN, TOPBP1, CNGA1, PSMB1, TGFBR1, PAGR1, PFDN4, A2M, ZNF7, ZNF382, FLOT1, HS2ST1, ATP2B4, ADCK5, GNAI2, WDR5, RGMB, PDLIM1, NRL, TMEM87A, DUS4L,
RPAIN, IDS, CCDC191, PDCL3, FKBP9, SRRT, ANKRD44, SNX16, MRPL32, MYOM1, CAPG, ODAM, LDHA, THOC2, RNF125, SNRPB, DAPK3, CYP4B1, PEX11A, LRP10, PRKAR2B, CPS1, EZH2, LRFN2, PCDH10,
CSMD3, PCDHB6, CPSF1, TRUB2, LACTB2, EPRS1, EXOSC4, PLEKHB2, EPB41L5, MID2, TJP2, ARPC5L, ELK4, PLAT, ZBTB45, PLXDC2, PCBP3, STIM2, NDUFB2, TUSC3, CLYBL, WDR93, RNF113A, SYVN1, TM7SF2,
MCTP1, MTCL3, TTC9C, SNX1, TGFA, CYRIB, C8orf34, LARP4B, PSD3, MICU2, GRINA, TPX2, TBC1D17, GOLGA7, NUFIP1, KCNJ3, DGKE, SF3B6, DHX32, TTC24, INTS4, DIP2B, NXN, PRL, B2M,
CTDSPL, SFTPA2, MIDEAS, SNAPC1, SPIN1, EFCAB5, INSR, PTPN4, UBE2D1, ZNF804B, OR10G7, ALDH1A2, TYW1B, BCL9, NSRP1, IL5, ZSWIM6, CDH1, LIN37, SLC31A1, FGD4, ZBP1, SMIM13, UQCRB, ABCF1,
ENOSF1, WDR44, MAP3K5, FHOD3, DIO2, PKNOX1, MRPL46, ST3GAL1, FAM193B, ZNF17, TOMM7, CLCN6, LRRC4C, CA13, ZNF793, CARMIL1, MPND, NIF3L1, KLHL28, GGNBP2, TULP3, NFYB, CDK5R1, AIP, CCDC167,
PTPRZ1, GCG, GATAD1, PROX2, PTPN13, LIPH, KNSTRN, GAMT, WNT5B, RPL7L1, EHD4, MRPL13, PUS7L, RHCG, PNPLA8, UBQLN2, ATP13A5, TSPAN1, PAFAH1B2, BTNL8, APELA, KIF3B, CCNG1, PPP1R3B, FLG2,
RNF181, DENND3, ISLR2, NEK10, C2CD2L, CLDN22, EVA1C, CYP11A1, TMTC2, HNRNPA1, POLH, EIF3K, ZFP14, C2CD5, NUP35, ARMH1, AP4S1, UGGT2, CEP70, PSMD2, ACIN1, PCDH15, PROCR, RBIS, FNDC3B,
TMCC2, ATG13, ACOT7, NHERF1, NOVA1, ULBP2, ZCWPW1, STAG2, GIT1, P4HA1, SYS1, SCN2A, PDSS2, MAP3K3, PTGES3, PIGK, CTNND1, HLA-DRA, MARCHF4, RSPO2, MRPS10, EEIG1, ZNF775, MGAT2, COX7A1,
SGMS2, NGRN, KCNN2, DCTPP1, COA6, KCNU1, BCAT1, MRTFB, PRKCZ, ZNF324, MED16, MYO6, MAIP1, FAM217B, UBR4, CDH17, CYB5D1, THRSP, SLC35G2, WEE2, SEC23B, OAS1, CDK12, TEC, FKBP14,
SCML2, KNDC1, MROH9, DEPDC4, RAB8A, SLC38A9, METTL5, EMC3, IL19, CACUL1, WDR97, WDR75, SERPINB1, MAST4, OTUD6B, BLOC1S3, SPNS1, IFT52, GTPBP2, HSD17B2, ADGRA3, EEF1A1, ITFG1, SERP1, OSBP,
RASSF7, SVIP, LACTBL1, SMPD2, KIF26B, SIAE, DCN, ASTN2, H2BC9, TDRD7, UFSP1, PARP2, RAB1B, ACBD4, CISD2, CEP295, NPRL2, SVBP, MED8, PXDNL, VIPAS39, MED25, COLGALT1, ZNF138, TMEM179B,
PHKB, DEPDC1, SF3B1, GCSAM, PRADC1, CNOT4, GSDMC, AFF4, OR1D2, CASZ1, OSBPL6, ABHD15, PTMA, RPL24, NDC1, PITPNA, RRAGC, ST20, HNRNPA3, DAD1, MAN1C1, TSPO, SMPD4, HEXD, L3MBTL3,
ZNF461, TSTD3P, CNIH3, YAP1, OSGIN2, LEF1, SHROOM3, RIOK3, LYPLAL1, EPN2, NDN, PLEKHA8, APP, PAK2, MEAF6, ZNF721, HOXB6, EFNA5, CD24, GFUS, S1PR1, RPA4, MAP2K3, MS4A12, NDUFV3,
NCBP2, PPIP5K2, PIGB, COQ8B, PSMC4, ISG20L2, PLIN3, SZRD1, NUTM1, ABCB7, PPP2R5B, GTF3C5, PHLPP2, MTCP1, GNAI1, VOPP1, NFATC2IP, EOGT, CCBE1, TNFSF13B, ZDHHC1, PLBD1, MCCC2, CDCA3, ZSWIM4,
LETM1, FAM43A, CLASP2, TMEM109, NIPAL2, SPINK5, NDE1, RTRAF, NCOA3, ZNF830, NFU1, TRAF1, PRIM2, NMT2, SULT2B1, YTHDC2, GTF2H2C, RAB17, MRPL45, ZNF184, ZNF444, ZC3HC1, PTPRO, SLMAP, ERO1A,
MYO18A, FBH1, COX20, SETD4, GANAB, PIP5K1A, LIG3, ARPC1A, OGG1, FZD3, SSNA1, PPP2R3B, FASTKD2, TMEM268, DDX49, MYBPHL, HNRNPL, PPP1R9A, KLHL2, TMEM231, IMPACT, COXFA4L3, NR3C2, THOP1, PROSER1,
TVP23B, SEC14L1, ECHDC2, ELP4, GEMIN8, PCGF3, AQP5, ENDOU, API5, CLPB, EXOC4, GYG1, CYB5A, EHF, NELL1, AGGF1, LEKR1, LHX2, WBP2, HOXD10, ZFP36L2, CYB561A3, ZNF362, RPS19, RPS26,
STC1, ELMOD3, ZNF365, GNS, PALB2, SLC52A3, RAPGEF3, CLK4, TBXT, LRRC14, ZC3H12C, SASS6, JKAMP, CLNK, SOX7, GTF2E1, ZNF580, IGDCC4, RHPN2, TLL1, GNAL, RPS29, PKD2L2, BCL2, ITGAV,
CFAP251, SULT2A1, OVOL1, ERI2, STOX2, CLNS1A, B3GALNT1, ARL8B, IREB2, ARVCF, IFT43, GPALPP1, RMI2, FPR3, CHN1, LEMD3, PCDHB16, MGP, MBP, USPL1, INTU, ELF2, TAF9, KCNG3, CDK8,
PROM2, GABRG3, PLEKHH1, PRR15, OVOL2, MECP2, DGAT2, NUDCD3, KEAP1, RYR2, RAB14, TBC1D14, RBMS3, CRB1, ZNF789, DUSP21, COMMD3, SLC18B1, OR10C1, NFS1, WDR89, LAMA1, UQCC1, NUDCD1, CDC20,
PRR4, CCNT2, BACH1, CNOT3, PFKM, TCTN2, BORCS5, F11R, SRF, PIK3R2, PSMA2, PRDM1, POLD3, LONRF3, ARMC3, TAF15, ALPK1, BAIAP2, GAS2, CYP2C8, FDX1, PIERCE2, PTGR2, NIBAN2, BRK1,
SLC30A8, CAP2, LCE1E, PUM1, NDUFC1, AHCY, ZNG1A, RPL23, MBTPS2, DEMA1, RNF43, CREB3L2, ANAPC4, LRP4, PDCD10, PRIM1, RPTOR, ATP6V1D, CAPN13, FBXO33, CTDSPL2, PLS1, UBTF, RHOF, NCEH1,
WASF2, KISS1R, SH2D6, ADCY3, RPN2, AP2B1, SLC12A7, NEURL4, ANKRD22, SH3D19, CHD2, NEDD9, GPRIN3, PIP5K1B, B3GNT4, NDUFA7, CROT, S100A9, ORAI2, KBTBD12, HMGN5, IL5RA, HBP1, ZNF140, LIN7A,
SGK3, BCL10, XPO4, RNF180, FLAD1, OGFRL1, PNKP, SPTBN4, DUSP19, RASIP1, SYNGR4, GUF1, AKAP3, ABCB4, PHF12, PRRG2, OR2J1, TRAV6, UPK3BL1, PGGT1B, DNAH9, C19orf44, STK36, CLCN7, PABIR2,
ATP5F1A, BRINP1, CCT8, CCDC40, CNPY2, BMAL2, PARP16, GMPPB, DENND1B, SGPL1, PHKG1, THBS3, TRAF7, SIK2, KBTBD7, DENND5B, METTL8, TTC32, GP2, PFAS, CCDC126, LYRM7, HINT2, RGPD2, GYS1,
NDUFS5, SGTA, AGFG2, GTF2A1, IMPDH2, SUN1, UNC119B, NDUFS3, CSTF1, GEMIN5, OIP5, MTHFD1L, TRIQK, LAMP2, LOC100505841, SYMPK, CRAMP1, CORO1B, ADAMTS18, SELENOH, ARHGAP4, FBXL15, MSI2, PEPD, ETV1,
PPIH, TRAV24, IVD, EMX2, IFNA14, AKAP9, AQP4, HLCS, KDM8, ARHGEF38, LYSMD2, JMY, MED18, USP16, UPRT, UVSSA, USE1, PPP1R7, TRA2A, SV2A, ACAP2, FBXL18, DIP2C, GRPR, SLC24A1,
MANBAL, DDX47, RELB, MXD1, DEFB134, USP53, BET1L, CCK, MPP1, PPM1B, TIMM8A, RAD54L, RALGAPA2, POLB, ELOVL5, MYB, ZFYVE27, SMAD9, SLC11A2, SAE1, PDP1, HSF2, FIZ1, EPHX2, KLHDC7A,
UTP14C, TAF1, CACNA1D, COMMD2, LCP1, CEACAM20, FAM76B, FREM1, SCN3A, BBS1, SRPK2, POLR3B, RLIM, BTG3, GLB1L, WIPF1, POGLUT2, POC1B, RDH11, TRBC2, LMF1, TTLL11, RTEL1-TNFRSF6B, TRAPPC2B, TRIML1,
CCT6B, NFE2L2, LRGUK, ATP6AP1L, GSTO2, MRPL40, OCIAD1, CCDC192, SC5D, RGS2, DLX2, PRMT7, KMO, MCM6, MAPKBP1, ZNF232, RAD21, CDKN1B, CDKAL1, ATIC, ZBTB4, ZNF556, GIPC1, CFAP206, ATP5F1B,
MTMR14, OTUD5, KAT6B, MCL1, RPL18, CCNB3, ACP6, PDCD6, OTUB2, DMRT2, GADL1, COMMD7, LYSMD1, C12orf57, LIMA1, MYL12B, SRSF11, UCP2, REPIN1, SETD7, IMPA1, VAPA, MPP2, HMGN1, FBXL2,
ZBTB16, KCTD9, GRAMD4, KLHDC2, PIK3R1, KDM4A, OSBPL9, IGLV3-21, NEK7, TSPAN6, PEX16, CLEC1B, LEPR, SUCO, GNG2, SLC27A4, ANAPC7, DNAJA3, TM4SF1, TOX2, DLC1, DPYSL3, TOR1A, TEX22, SCN3B,
EPB41L4A, CLTC, SLC16A11, OR6K3, ALDOC, PARK7, KANSL3, ZNF460, SMAD1, RPS3, CRIPAK, WWC3, COG5, PLGRKT, TAOK3, SNX18, SDHAF3, HMGN3, VWA5B2, RAB37, BCL2L14, NRXN3, POU2F1, FCSK, ECI2,
PRDM10, IPO7, PDCL, VMAC, MCM8, MTHFSD, PLSCR1, ANP32A, GNL3L, NGDN, MOAP1, COMMD5, RBM42, ERCC6L, TRIM5, XPC, PIGBOS1, HSPA1A, NR4A1, TLE1, ANKRD27, HDAC7, FAM199X, FIGN, TUBD1,
TMEM47, FAM241B, PALS2, CPNE4, RCCD1, HOOK1, ZNF576, BASP1, STMND1, RASSF6, VMA22, SORBS2, GPR176, ZYX, ACSL4, COX8A, TRMT61B, ZNF774, UQCC6, FADS1, PHLDA2, MUC13, GJA1, EP300, DLK2,
SPAG5, THNSL1, MSMB, EEF1AKMT2, ZP1, UBE2Q1, ASL, PTH, ACSS2, ZNF674, MAFF, BMP2K, SMARCD2, CLDN7, CAV2, CENPC, SHQ1, PRPF38B, FAM20A, AIMP2, DIAPH2, LDAH, QTMAN, ZNF281, ZEB2,
LRBA, SP2, R3HDM2, CNOT11, SLC38A1, EML1, APPL2, FANK1, UBA2, PDE6D, MAFA, TASOR2, ZNF630, PNN, PHLDB3, PLEC, ZBED8, RASGRP2, MYH14, NPR3, SFMBT1, PLAAT1, LRATD1, PDZD7, PPARGC1A,
LRRFIP1, COQ2, SWSAP1, RNF130, STYXL2, RIC8A, PANK2, PGAM1, SMIM19, TRIM29, NUDT11, CRELD1, ARL14, RBAK-RBAKDN, SPATS2L, PAK4, PRKG1, REV3L, NUAK2, MFF, ZNF644, USP17L24, DUSP6, FYCO1, UBE2C,
HRH1, CRPPA, C1orf21, LNPEP, MAGOH, USP1, CUTC, SLC2A5, TYMS, ERMARD, SENP7, CDCA5, RASSF2, GALE, MS4A6E, B9D2, SMIM14, DTWD1, SNRPD2, MS4A15, TFG, PSMC3IP, ABRAXAS2, EPN3, CENPV,
SCAF4, RTCA, PDIA4, CHAF1A, GLCCI1, GGCX, PAM16, RADIL, SGSM1, ZNF25, CFLAR, NIPSNAP1, FASTKD4, SYPL1, TOR3A, YJU2B, PPHLN1, CYP27C1, SLC25A44, BHLHE40, EOLA2, ZNF254, DNAJA4, IQGAP1, CHCHD2,
NUDT3, FKBP4, SBF2, GTPBP6, OAF, AAGAB, NCAM2, DCAF11, ABRAXAS1, GNG5, FEM1A, PGK1, NSG2, HERC1, ZNF280C, ST3GAL5, C12orf56, MT-ND2, POLA2, XPA, CPLANE1, MGA, EGR2, RCN1, CHN2,
RPS6KA4, RECQL5, H3-3A, USP30, ST3GAL6, ZNF768, ZNF473, IKZF5, TLE4, SSPN, RAP2C, ACAD8, PRKRIP1, RHBDD3, ABHD3, TAFA2, CDC45, CCNG2, PPP5C, MORN3, ANO10, FGGY, KIF18A, ITGA3, PAMR1,
QARS1, SLC39A9, PIEZO2, SHROOM1, POLQ, MYO10, RANBP17, TLNRD1, HOXA10, POLR3G, FDXR, FAM78B, NDUFB4, NCALD, PNLIPRP2, CCDC90B, EMC8, ABT1, LIPI, FAM222B, TMEM161A, IL22RA2, ADAM7, MAP4K5, ELSPBP1,
RPL32, TTC1, PIPOX, GET1, DNAI7, ST7, GRB7, FAM3A, CCDC120, PIP4P1, NSUN3, FAM81A, SF1, PPP4R3B, MBD3, ASF1A, SOS2, KBTBD11, TSACC, PDXP, CD4, BUD31, OPA1, TXN2, TARDBP,
AMOT, RNF5, EIF1AY, KRT18, CCDC142, HACL1, ANXA2R, NSMCE3, NADSYN1, TROAP, USP9X, DRAM2, BPGM, MYADM, PHB1, POPDC1, ANKRD13A, TRPM2, PA2G4, C9orf72, MMP24OS, LTBP1, NT5C3A, SOD2, ASAP3,
GPA33, CPN1, FOS, THAP3, MFSD6, RSPH14, UQCRFS1, PBLD, RAD51C, ANGPTL3, FUCA1, IGFL4, SNF8, FBXW5, PPP2R1A, PGM3, TPRA1, TAF4B, EFEMP2, CDK19, COX6B1, TMEM223, TRAJ29, ACBD6, BCL6,
DHRS9, LRRC28, TANK, SLC23A1, POLR2B, ZDHHC9, OSGEPL1, TSEN34, GSE1, MT2A, INTS7, SYS1-DBNDD2, TMEM39A, ATP2B2, DAPL1, ZNF649, VWA2, ITM2A, TIMM17B, PGAP3, ARPIN-AP3S2, ZNF302, VXN, RFX3, UIMC1,
RERG, SPRY1, IP6K2, MOCS1, ESYT1, TNKS, NCOA5, EHMT2, HOXC5, MED11, HNRNPUL2-BSCL2, DNAJC25, CBFB, EBP, HMOX2, CTSH, GMNN, RAD9A, CORO7, SULF2, CARS2, HYOU1, MPZL3, ATAD5, SUSD1,
PDLIM5, PRUNE2, LTAP1, RAI2, ZNF831, IQCK, RPS23, RECQL, ADAMTS17, BEND5, FBXW11, ATP5MC3, SYAP1, FANCM, SRGAP2C, TARBP2, NDUFB8, MCM3, CEP164, SLC35D4, CXCL9, NXT1, VRK3, TMEM41A, RUNX1T1,
GRIPAP1, RPS2, GPAT3, GDI1, MBLAC1, DPP6, SFXN5, FKBP15, NAALADL2, EBNA1BP2, IL15RA, KIFBP, MCRS1, GLYR1, ARID1A, ERCC8, WASHC2A, TOMM20, HGH1, CD164, GNPAT, ASB18, REPS2, MT-CYB, ANKRD36C,
ZNHIT2, CYGB, KRTAP20-4, ZNF445, HOXA1, ATP5IF1, GTF2I, NBR1, SELENOM, FBXO4, EPB41L3, CHD1, ITGA7, ZNF564, OFCC1, CNOT8, IQANK1, RFX5, ZNF781, SCML1, MTARC1, CMTM7, ZNF143, PIGN, AK5,
NAP1L1, C2, DNM2, MRPL1, PEG3, PHACTR3, EEF1E1-BLOC1S5, SNX19, GRM7, ZMAT5, EXT2, MAGEH1, TMPRSS11F, GRM8, KATNAL2, PRAF2, ERP44, IRF2BP1, LMO7, R3HDM1, LRR1, TTC27, GEMIN6, TPTE2, LRFN4,
ALKBH5, RPL31, LINC03040, YOD1, ENPP5, UBE2F, MAPK7, RNPS1, TBC1D32, DMRT1, MRPL15, NOL8, GATC, UTP25, TBC1D4, IFI6, TRIO, QRSL1, SRGAP3, LMNB1, ABCB9, FLCN, FRRS1, SNRPD1, OVGP1,
CASP3, TNXB, APLP2, BLTP3B, TMEM201, SREK1, NCKAP1L, RAD51AP1, IPPK, SDR39U1, STPG2, MRPL28, RAET1E, BUD13, BABAM1, FBXO48, LATS2, PSMD4, GDAP1, C1orf94, BMI1, ARB2A, MEF2D, PLPBP, NR1H3,
SCGB1D2, FAM204A, DHTKD1, CCDC88B, PFKFB2, WDFY3, SACM1L, NUDCD2, SUCLA2, TIPE1, TDRD3, BUB3, SPRTN, GTPBP8, TMEM141, RRS1, RNF41, IRGQ, FDX2, CST3, TMEM59, TYW2, UGP2, FBXL7, SLCO5A1,
DDX3X, KRAS, DCAF17, POMGNT2, SERPINB6, CDCA2, CEP83, CLCA1, DOT1L, ATP10B, ZNF615, RC3H2, MITD1, CCRL2, ZNF235, DENND4C, ZFPM2, FOXM1, DDX1, PRKAG1, ZFHX3, C4orf17, XAGE5, ADAMTS9, STOML2,
CXCL8, VSIG1, ADGRE3, GYS2, RBKS, RMND5A, PPP1R15B, EFCAB13, ACP3, CATSPERD, HMGXB4, MID1IP1, MOSPD2, DENND11, CRCT1, HIRA, B9D1, CASP6, LRIG1, ASB3, TACSTD2, SRRD, BARD1, DDX19A, TYRP1,
GLRX3, KIF4A, EWSR1, CLSTN2, MKI67, ZNF614, OR13G1, HSPH1, LRRC8A, LAMA4, CDH10, MRPS17, CXXC4, INTS2, TICAM2, CXCR6, TNFSF15, QSER1, MYO15B, TAB3, MAN2A1, GRWD1, ETFBKMT, MYO1D, TMBIM4,
IMPDH1, LUC7L3, CTDSP1, NR6A1, ATAD3A, B3GALT2, VGLL3, C11orf68, GAD1, CTDSP2, TRAV41, RBBP8, SLC25A19, TP53TG5, GPR160, SLC5A5, MEIS1, RBL1, TBL1X, ZNF354A, SPEF1, HIBADH, ADAM2, SLC25A42, TRIM28,
STRIP2, CDC14A, INTS9, MAPRE1, SH3BP2, FRS2, REV1, SLC35F2, ECH1, TMEM185B, WSB1, METTL1, TEAD2, BTBD10, TYK2, TANC2, EFCAB6, CNOT6, SPEF2, SCAMP4, RPS9, CTF1, OSTF1, SLC9A6, ERG,
COG7, BLOC1S5-TXNDC5, ZNF587B, PLD2, WDR27, RANBP3L, SNTG1, FCHO1, CHRDL2, KIFC2, FKSG59, APBA2, SPATA9, STEAP1, TUBB4B, CTNNAL1, PRKACA, SERTAD1, DDO, MYL4, HNF4G, RBM12, CYP2U1, ZNF321P, CAPZB,
WDR41, NTAN1, C21orf91, IFT38, MSH3, OCEL1, BCDIN3D, WASHC5, NKX2-3, AFP, SLC44A4, EIF1AD, MRPL18, TOP3A, CEP95, HAGH, C19orf25, SPOCK1, GSPT1, ZNF3, GPR101, RPS27, MIX23, SLC46A3, ZNF174,
PJA2, DHX30, SNX17, RSL24D1, BKGD, GUCY2C, TBC1D5, DIPK2B, ATP23, WNK1, DEGS1, TRAV4, GCNT1, ZNF510, CIPC, DCTN2, AK2, ABCA7, SEPTIN11, ACBD3, FDFT1, EFNB1, CEP170, USP6NL, ZNF816,
PPFIBP1, C5orf52, SBK1, H2BC3, TOMM70, CCDC12, FASLG, IDH3B, LARP1B, FGD6, CYP4F8, FOXA1, DDX41, COL11A1, NDUFA10, PLPP5, HDLBP, DUSP1, SGK1, ZHX2, VAMP8, MTFR1, CRY1, SLC25A46, PDE4B,
CSGALNACT1, PLK3, TRIM44, TNFRSF11B, PER3, CYB5R4, TMEM25, DUSP10, NEMF, CT62, CYP27A1, BCL3, PRPS2, TTLL4, JAKMIP2, BCL2L13, GAS1, TWSG1, PABPC1, SHC4, HOXD9, GPX4, TRAV1-2, PPP1R8, HERC5,
KRT10-AS1, XIAP, FABP5, FOXJ2, NIPSNAP3B, POM121, EPHA1, MIGA1, MYSM1, GOT1, E2F6, OR7A5, RBM26, MARCHF3, FBXO36, EVPLL, ATE1, MEIOC, FAM81B, PYM1, PTPA, TERF1, UBE2E3, TSFM, TTYH3,
DCLK3, CLGN, ACAA2, C3orf38, HNRNPA2B1, GPR65, ENSA, SEMA4B, BLVRA, DSTN, WAPL, TACC2, CFTR, WNT2B, SIRT4, BCL11A, SEC24A, SCAND1, SQSTM1, DUS3L, USP36, ZNF714, RNASEH2B, FEZ1, PML,
C17orf67, PDC, LSM10, RASAL2, SCNN1G, ATP5PD, ZNF383, ZNF76, TBL1XR1, MAPK14, POC1A, COQ7, POU1F1, EVI2A, SNURF, BOD1L1, RAB39A, ZRANB2, SPMIP10, CHST9, TSNARE1, HAO2, HMGCS2, ZNF2, GNG7,
CLEC2D, ATL1, AUTS2, NOP16, RCC1, DYNLT3, UBE2T, ZNF177, PLRG1, ERH, ZMAT3, BICD2, ATP5MG, CAB39L, RNF216, ZKSCAN1, GPR55, PGBD1, C1orf226, STATH, UTP6, TRIM25, SIRAL2, SLC2A9, TMEM205,
RFT1, CCDC88C, BRWD1, CTTNBP2, LRRC36, IRS2, POLR2I, PUS3, RNPEP, ZNF180, BBS4, OMG, GARS1, AKR1C4, ALKBH6, PLK2, VRK1, TMEM207, IPO5, IFT57, SSBP2, ACP2, NAPEPLD, ETV4, UBE2E1,
TFAP2B, PSEN2, TPCN1, OR56A5, MARK1, COG2, SYT14, RFTN1, MACO1, ZNF415, CPSF2, ELAVL4, OPA3, ZNF132, MDH1, SHLD2, TBC1D13, MUL1, ZHX1-C8orf76, ZNF227, RABEPK, ACSL1, C7orf57, OPRK1, ATM,
RPS6KB1, TUFT1, RPL36, C2orf42, C1orf174, ACTR3C, SPC24, VAMP1, ST6GALNAC3, DUSP22, PYCR2, GUCD1, FHAD1, DNAAF3, WNT5A, KLF7, SCAI, C1orf56, PDRG1, CFAP45, PHKA2, RBFOX2, AOC1, ARID5B, PELO,
ID2, TBC1D12, ATG10, SLCO1A2, SDF2, CENPL, ZNF766, MZT2B, CCNE2, COA4, HSPG2, RGP1, SLC25A14, ZNF160, RAD51D, ABR, LRRC41, MRPL11, NAT9, HLX, MAP4K2, VPS26C, MIMS2, ADISSP, HEXA,
CYP51A1, NDUFS2, SHBG, ITGB1, CHRNB1, PRRC2A, SUV39H1, IL36RN, MTCH2, ST6GALNAC6, TBX4, DUSP3, ZNF664, SRSF7, BTRC, SLC25A39, CYREN, ZNF324B, RBM47, PKM, H2BC4, GPATCH11, ABCC12, HSPA4, RABGAP1,
SLC4A1AP, PAXBP1, EEPD1, PCCB, KRTAP5-4, TCEAL3, SWI5, SPAG9, DACT3, CBLB, ARSD, BLOC1S1, AGAP1, FAM53B, KCTD21, COX18, KRT12, FOXP1, BAZ2B, THEMIS, INIP, KAT2B, ZNF148, HSPA1L, PHTF1,
GFI1B, ZNF717, LIMS2, CDK5RAP3, RPLP0, SLC25A5, DNAH6, PIAS4, ENTPD8, WNK3, RCOR1, SPATA20, SCG2, DZANK1, PARD3B, DDX42, TRAPPC3, PHF20, HACD2, TNFAIP1, KLKB1, GPBP1L1, ANKRD52, ZNF875, KATNB1,
SNCB, DIS3L, SSR1, FAT3, KCNK5, PSMF1, LMO4, RBM8A, P3R3URF-PIK3R3, UBFD1, SUGT1, MZF1, NFYA, ADGRG6, PITX3, NTRK2, CDC42SE1, WDR83OS, LRRC49, CDYL, SLC6A6, DHX36, SLC10A5, CCND1, BRAF,
PAEP, ZSCAN32, USP15, CNIH4, KDM3B, ARHGAP8, PHF21A, MTMR12, FRA10AC1, RREB1, SNAPC3, INKA2, STX19, UBQLN1, TTC39B, XXYLT1, AURKA, PTP4A1, HSD17B7, TTK, ERLEC1, ATRIP, TNFRSF10A, EFTUD2, ASPH,
RAB31, MKRN2, SMC2, STEAP2, ARMCX3, SYNGR2, UXT, MMP26, PKN2, UFL1, MAP9, C5orf63, MAN2C1, ZPBP, SNX10, PIM2, LRRC37A3, HMGN2, SLC39A8, BORCS7, CLMP, CRTC2, ACAA1, TBC1D2B, SLC35A5,
GTF2H3, TRIT1, ZCCHC17, MPDU1, ZC3H10, LUC7L, CD160, PPP2R2A, RAB5C, UTRN, ZNF675, PRDX6, HSF1, CIAO2A, OMA1, TRAJ30, WDR55, PRP4K, TBPL1, ACVR2A, MDP1, ZNF574, GDI2, ST8SIA3, SULF1,
PSMD3, PSMA4, PTPRG, SLC12A2, DST, ZNF248, ZNF33A, PSMD8, ZNF700, C2orf68, LEMD2, SLC44A1, BPNT2, PBOV1, MIGA2, KLHL32, CDC6, ALG14, CFAP54, GMPPA, CAPRIN1, FUNDC2, PEX14, MAD2L2, TLR7,
AGBL1, ANO7, SFXN1, MTLN, PCNX3, IKBKB, CYSLTR1, CDC23, MRPL35, CENPI, CEP78, ZNF776, ARHGEF28, LPCAT3, NPEPPS, PUM3, NDUFA9, IFT56, WDR25, PTGS2, HAT1, FAM219A, GALNT9, UQCC2, HEATR1,
RBM17, SLC26A2, HIRIP3, NAA38, FOSB, TTC6, UTY, RBAK, FREM2, SMARCC2, LMAN2L, FAT1, PPCS, BMERB1, TTC4, CMSS1, DACT2, ZFAND5, HPF1, WRN, FASN, KIF6, VEPH1, HSPA9, HMGXB3,
ZNF670-ZNF695, NBEAL1, TRIB3, FAM86B1, FOXN2, NSUN7, HSP90B1, NEMP2, SAMHD1, JARID2, ODF2L, TBC1D1, CDK13, SPTY2D1, GTPBP10, SELENOF, RPL36AL, RRP9, HGF, RUSC1, PRPF31, CRIPTO, THOC1, RNF11, RPL30,
SEC63, RAB3GAP2, ACAT2, EHD3, TRIM24, TTLL5, FGFBP3, USP2, PTDSS1, SUSD5, MYO5C, FAM171A1, CHDH, PPP2R5C, SV2B, BAZ1A, RAB20, VPS13D, CHIC1, RAB34, YKT6, ZNF317, DCUN1D4, SCYL3, MED15,
MAP2K2, SORBS1, CASP4, WNT2, ABITRAM, RCN2, SLC45A4, NAP1L4, ZMYND11, NFKBIZ, ATP2A2, PIGG, ANKRD13C, PRORP, MAEA, POLE2, SAP30BP, JUNB, TMPRSS13, YME1L1, TAF13, LARGE2, CCDC43, ITGB3BP, SPCS2,
RFX8, C19orf53, VCP, PLEKHG2, B3GALT6, MAP4K4, NEK1, ZNF524, AGBL4, POP4, SI, PRKCE, RNMT, ZNF175, ORMDL2, ARAP2, C6orf118, ILF2, PPIB, HEG1, TMX2, TSPAN12, CCT6A, POLR1C, USP31,
HOXD3, B4GAT1, SKA2, PNO1, H2AC14, DSC2, SHPRH, ZNF229, TIGD7, P2RY1, PPP1R12A, PWWP3A, NOX1, PCDH19, PIP4K2B, PES1, GABRA1, FRMPD2, SCN8A, STEEP1, COX7A2, APOLD1, ZNF682, ZNF708, CCDC91,
OTOR, PRKAG2, EREG, STK26, TFAM, CCDC163, DNAJC2, ACP1, ZKSCAN3, DRG2, BCAS3, SLC25A12, NVL, DENND2B, OR2J3, MAP10, MGAT4A, CHAMP1, SOX14, GABRA6, COX16, RFX4, PATJ, NDUFAF7, ANXA10,
PCBP1, DNAJC19, TMEM128, ZNF680, FMOD, PDK4, WDR59, E2F8, FAAP20, PTPRF, CNIH2, ADH4, CMKLR2, VPS13A, AKAP7, ZNF610, ISL2, PFKFB3, ALG13, UQCRC2, DUSP5, RBMS1, TTLL7, TK1, ZKSCAN5,
TPRN, KCTD10, SDAD1, SRC, DOCK5, RPL9, RNASEH2C, IDO1, NDUFB9, FSIP2, TEX10, CALD1, CENPS-CORT, RRAGD, CALB1, IMMP2L, AXDND1, ZFAND2A, GOLGA1, SLC35A1, DNASE1, UBE3A, GRTP1, SEZ6L2, SURF6,
MS4A18, UBL7, RITA1, MICOS10-NBL1, RBM44, DBP, SMCHD1, FGL1, SUFU, ACLY, BACH2, QSOX2, EFCAB12, ZNF77, KIF25, NR2F2, PIM1, ADGRL1, KAT7, FAM135A, RRM1, RPS10, PCDHA13, POU2AF1, ZNHIT1,
KPNA1, REEP6, CUEDC2, C1QTNF3, MMUT, NSUN5, ZNF84, CEP120, FANCD2, NEURL3, CENPP, TMEM192, TRIM41, PSMB3, C13orf46, NUP37, RBMX, H2BC5, RAB40B, ERCC4, POC1B-GALNT4, SCD, IRX4, DDX60, ZSCAN23,
SCAP, HSD17B6, PNPLA7, MYO9A, LYVE1, MACIR, POU3F1, NHP2, CYP3A43, COPZ1, SNRPB2, SLC29A1, CLPP, FGF1, KLK15, WWTR1, KIAA0319, PCDH9, ALG5, PTGS1, CKAP5, FOCAD, HDAC6, H1-4, REXO2,
CRTAP, IARS1, UEVLD, BAZ2A, AGT, MT-ATP8, CTSB, DAB1, ZNF787, FAM174C, PIGM, PLSCR4, ADPGK, GLT6D1, ZNF562, ONECUT3, NUS1, DYM, TMEM242, ZMIZ1, NAV3, C1orf116, SYCP2, POMT1, ZDHHC5,
LOC645967, USP3, FKBP3, MDGA2, SLC22A15, SEPSECS, GPRC5B, NECTIN3, DLX5, NUPR1, SPDL1, DBF4B, TSN, AJAP1, TBCD, C1orf185, MED17, LMBRD1, MYO19, JMJD7, IL18R1, GNA12, TXNL4B, ANKMY1, NFXL1,
SERPINI1, SEPTIN8, METTL17, ZNF836, KLHL41, NAA20, IMPG1, CAV1, CARNMT1, RAD51B, TSR1, POF1B, ITPRIPL2, WDR7, ARL6IP6, INPP5E, ADAT3, TRMT1, BCHE, PARP3, ABCF3, MED10, CENPF, ASB15, TBCEL,
FUT8, ADCY6, ANKHD1, ULK4, NIPSNAP2, KANSL1, MED27, STK4, ELMO1, LYRM9, UBR1, ITPR3, COPS6, PSMD6, VCL, GRN, CDS1, CLDN11, CELSR2, SCUBE2, MAFB, TMEM167A, SERBP1, SLFN12L, SLC30A5,
TOMM40L, DOCK4, MEF2C, STON2, TFF3, PPP1R3F, CACNG5, PXMP4, ZNF326, MAPK10, RPS18, TXNL4A, CFAP70, ZNF274, VCF2, CYCS, PI4K2A, SLC2A8, PARS2, MLF1, TFCP2, PHF6, SPATA13, ZFP36, RPE,
SATB1, TYW5, MRPL9, FMNL1, CAMKMT, AHCYL2, CSPP1, ADCY5, SRCAP, SLC26A5, ROCK1, USP8, NSD3, VNN3P, GCNT2, ARHGEF11, ZMYND15, EIF4G2, NUP153, HAUS6, C5orf22, ARIH1, CHCHD1, EME1, RGS3,
ZNF398, ARFRP1, MAD2L1, SLC35E3, USP54, PRKCH, ZNF221, VANGL2, VDAC1, KLRG1, SLC7A7, APOOL, ANO6, EDDM13, SEC23IP, SLC4A4, YBX3, PYGL, TTC33, URB1, LPA, OXSM, STARD5, RSRC2, SPTBN1,
SPTLC3, CLTA, LIN54, UBE2J1, MRPL49, BPTF, EXOSC5, MDC1, SNX3, ZNF85, DEUP1, AK4, H2AC4, MARS1, C4orf46, NAA10, PIBF1, MGRN1, LYAR, BARX2, TANC1, ZNF596, PDK3, CHP1, IPMK,
ACADSB, XKR9, ODAD3, TSTD2, TSPYL2, PRKACB, MICOS10, JUP, GNMT, CYP3A5, HTR5A, SEC61A1, APIP, ZNF718, SPRED2, P3H2, EIF2B1, RNF139, CHERP, AOPEP, CCDC13, RTL9, ELL3, CHMP3, GPRC5C,
FADS2, FERMT3, ALG8, RTN4, OXCT1, CDIN1, CPQ, GLI1, RAB4B, TOM1L2, RPGR, PCNX4, FERMT1, TAFAZZIN, CIC, DNAJC8, HRAS, PRR11, CCNDBP1, ZZZ3, EZH1, TUBA3D, TM9SF4, CHURC1-FNTB, MLLT3,
TRBV6-8, PDHB, ATP6V1H, DCAF10, TMX1, MFAP3, PIP4P2, KCTD20, PLA2G4C, PLPP6, CYTH3, TNFRSF10B, SPOPL, ANO4, VGF, ZNF860, EXOC6B, EFCAB10, KLF4, ATG4B, CDK2AP2, TMEM135, DHX58, FYN, CCL15-CCL14,
BCL11B, SEM1, NME2, MT-CO1, BBIP1, PDS5A, FLYWCH1, UBE2V2, OR2I1, MIEF1, GAB1, SH2B2, ARL15, TMEM266, PDHA1, GSKIP, MRPL48, FAM13B, AADAT, TSPYL1, PROS1, ARFGEF1, GDA, ZBTB44, STARD13
